GO term: positive regulation of cytosolic calcium ion concentration
Species: Sus scrofa
Database: Gene Ontology annotations
Description: Any process that increases the concentration of calcium ions in the cytosol.
Identifier: GO:0007204
Synonyms: cytosolic calcium ion concentration elevation; elevation of calcium ion concentration in cytosol; elevation of cytosolic calcium ion concentration
Parent terms: is a regulation of biological quality
Child terms with annotated genes: positive regulation of calcium ion transport into cytosol (4); calcium ion transport into cytosol (3); positive regulation of cytosolic calcium ion concentration involved in egg activation (2)
Aspect: biological process
Evidence codes: IBA biological aspect of ancestor; IDA direct assay; IEA electronic annotation; IMP mutant phenotype; ISS sequence or structural similarity

Genes annotated directly (5):
- TRPV4 (transient receptor potential cation channel subfamily V member 4): involved in, IMP (occurs in epithelium of lens; happens during cellular hypotonic response) PMID:22492652; IMP PMID:24474754
- CCR8 (C-C motif chemokine receptor 8): involved in, IEA; IBA
- NPY (neuropeptide Y): involved in, IDA PMID:2153577
- F2R (coagulation factor II thrombin receptor): involved in, ISS; IEA
- F2RL1 (F2R like trypsin receptor 1): involved in, ISS; IEA

Genes annotated directly: involved in, IEA (16):
- ADCY5 (adenylate cyclase 5)
- C1QTNF1 (C1q and TNF related 1)
- CACNA1A (calcium voltage-gated channel subunit alpha1 A)
- CACNA1C (calcium voltage-gated channel subunit alpha1 C)
- CCL2 (chemokine (C-C motif) ligand 2)
- CD24
- CIB2 (calcium and integrin binding family member 2)
- GALR1 (galanin receptor 1)
- GALR2 (galanin receptor 2)
- GPER1 (G protein-coupled estrogen receptor 1)
- GPR35 (G protein-coupled receptor 35)
- HRH4 (histamine receptor H4)
- KNG1 (kininogen 1)
- PLCZ1 (phospholipase C zeta 1)
- SPPL3 (signal peptide peptidase like 3)
- TACR1 (tachykinin receptor 1)

Genes annotated directly: involved in, IBA (35):
- CXCR6 (C-X-C motif chemokine receptor 6)
- PTGDR2 (prostaglandin D2 receptor 2)
- ADRA1B (adrenoceptor alpha 1B)
- GPR25 (G protein-coupled receptor 25)
- C5AR2 (complement C5a receptor 2)
- CCR9 (C-C motif chemokine receptor 9)
- CXCR5 (C-X-C motif chemokine receptor 5)
- CCR4 (C-C motif chemokine receptor 4)
- PTGDR (prostaglandin D2 receptor)
- CXCR3 (C-X-C motif chemokine receptor 3)
- CCR5 (C-C motif chemokine receptor 5)
- LOC100515345 (C-X-C chemokine receptor type 2)
- A0A5G2QVF6
- AVPR1A (vasopressin receptor 1A)
- TBXA2R (thromboxane A2 receptor)
- C5AR1 (complement C5a receptor 1)
- AVPR1B (vasopressin receptor 1B)
- ACKR2 (atypical chemokine receptor 2)
- PTGER4 (prostaglandin E receptor 4)
- CMKLR1 (chemerin chemokine-like receptor 1)
- PTGER1 (prostaglandin E receptor 1)
- ADRA1D (adrenoceptor alpha 1D)
- ADRA1A (adrenoceptor alpha 1A)
- CCR6 (C-C motif chemokine receptor 6)
- AVPR2 (vasopressin receptor 2)
- CCR2 (C-C motif chemokine receptor 2)
- LOC100124654 (C-X-C chemokine receptor type 2)
- CX3CR1 (C-X3-C motif chemokine receptor 1)
- CXCR4 (C-X-C motif chemokine receptor 4)
- OXTR (oxytocin receptor)
- BDKRB2 (bradykinin receptor B2)
- PTGER2 (prostaglandin E receptor 2)
- PTGIR (prostaglandin I2 receptor)
- ACKR3 (atypical chemokine receptor 3)
- CCRL2 (C-C motif chemokine receptor like 2)

Genes annotated directly: involved in, IBA; IEA (4):
CCR1, AGTR1, TAC1, CD52

Genes annotated directly: involved in, ISS (4):
ADCYAP1 ESR1 GHRL GPR3

Further genes annotated to more specific terms (8):
- PLCZ
- CACNA1G (calcium voltage-gated channel subunit alpha1 G)
- RYR2 (ryanodine receptor 2)
- CACNA1I (calcium voltage-gated channel subunit alpha1 I)
- P2RX7 (purinergic receptor P2X 7)
- TRPC3 (transient receptor potential cation channel subfamily C member 3)
- P2RX4 (purinergic receptor P2X 4)
- PLA2G1B (phospholipase A2 group IB)
